Organism: Homo sapiens
Source: Harmonizome dataset GDSC Cell Line Gene Expression Profiles
Set type: cell line
Association: gene-cell line associations by differential expression of gene across cell lines
Measurement: gene expression by microarray

High expression (249):
LIPF, UGT2B15, HPGD, UGT2B28, GRPR, UGT2B4, SCGB2A1, SH3BGRL, HSD17B4, PIGR, PBLD, LRRC31, SCGB2A2, CRISP3, CYP4B1, CDC73, AKR1C4, GLRX2, PLA2G2A, PHEX, SCGB1D2, ANO1, CRYM, KDM2A, STS,
KRT2, RBBP7, ABCD3, PRDX3, HPX, CLCA2, KLF8, RNASE4, PHKB, PPT1, GSTM1, UQCR10, CD36, SLC44A4, OAT, AZGP1, SOSTDC1, OLFML3, PDE8B, BLVRA, XBP1, ERMP1, ZP2, ATG4A, EGF,
MGP, REEP5, TSPAN15, NPTN, CST4, PDCD4, ATXN10, OTOR, PIP, MTARC2, HMGCS2, SCIN, AKR1A1, GSTM2, SERPINA6, UQCRC2, CTPS2, CFB, LRP2, CPT1A, YIPF1, SLC6A14, PLA2G3, CD164, SLC16A2,
FAH, SELENOP, GALNT7, SEC14L2, ELAPOR1, CRISP2, ZFAND6, UPK3A, ABAT, VTCN1, TBC1D9, CYP2J2, TSC2, CFAP44, CYP4F8, COXFA4, SGMS1, MFAP3L, AR, CASP7, DSTN, HABP2, CTTN, MPHOSPH6, CHAD,
DLG3, ANK3, SCGB1D1, CYB5A, H4C8, ELOVL5, TDO2, PPA2, ALB, ATP5F1C, ESR1, PRPS1L1, FUT6, PLAAT4, TCEAL1, TSPAN13, FADD, AKAP9, LMAN1L, EGLN3, FOXI1, BRWD1, ALAD, MTHFS, BCAS1,
ZMYND11, CD14, PLA2G2F, PEX11A, GNAT3, DYNLL1, TMPRSS3, PATZ1, CCAR2, TTR, SLC22A4, ZNF280D, SCN1A, GFM1, TSPAN1, CMAHP, ETFDH, RAC1, SSX1, CACNG3, ARFIP2, CTBP2, WWOX, OBP2A, ITIH1,
ETFA, TGFB3, STEAP4, ADGRV1, APP, ACADSB, GPR52, NDUFAB1, ERI2, GLRX, SIDT1, ARL6IP5, KRT35, APOD, YY2, FBP1, PITX1, CST2, FGFR2, PIK3R3, SEC23IP, SLC26A4, SLC17A4, AGL, ADAMTSL3,
MCCC2, PLCH1, BCO1, PRODH, PPP1R3C, GSTM3, ANXA7, TTC12, TFAP2B, SEMA3C, COMT, TOX3, PDE6H, MYH1, ARFIP1, TSC22D3, AQP2, GEMIN8, HNRNPF, PLAAT2, DIO1, IL17RB, SLC29A3, B2M, MGMT,
BBOX1, COX7B, TRIM5, SAR1A, SRI, SLC2A10, PARG, AGA, HOXC13, ARL1, FGF4, ANKMY2, ASRGL1, ARSF, FMOD, FSTL4, GOLM1, CETN2, ALOX15B, PTAFR, SAP30, IGHMBP2, PDZD7, BLVRB, PDZK1,
SLC4A8, SPDEF, APOL6, VNN2, UEVLD, C5, HADHB, HNRNPH2, MB, CALM1, ECHS1, H2BC12L, ZNF235, PILRB, ZDHHC6, MID2, SLC22A5, TH, METRN, SLC35A2, TMEM62, TRIM3, CYP2B7P, CA5B

Low expression (267):
VEGFB, PABPC1, TUT4, RNF123, DHX34, PABPC3, RHOQ, QRICH1, EMG1, PHB2, ZNF124, DHX30, PIGF, DARS1, TAT, PRPF3, SUPT3H, FGF23, TTC23, PMAIP1, SPA17, TRPC1, DDIT3, KDSR, RPL29,
PPAN, TTC31, SURF2, TNKS2, FOXK2, APBA3, HOMER1, IMPDH2, UBXN7, MAP4K4, GAP43, YWHAZ, APH1A, HDAC5, PRKAB2, ATP11B, METTL8, DNAJC7, SMARCC1, JRKL, ESR2, RRAS2, JMJD6, SERGEF, PIP5K1A,
POLR2D, ADA, USP19, USP13, WNK1, PIAS2, ALDH5A1, WDR82, SLC9A6, PKNOX2, RUVBL1, TPK1, ATP2C1, ARIH2, REXO4, ADAM19, SCNM1, SETDB1, TMEM115, RPL38, DENND4B, ADIPOR2, IFRD2, CDC25A, RPS20,
MEF2C, MBTD1, COL8A2, MCRS1, EIF3E, CCNJ, DDX18, TEX264, TTF1, NARS1, NKIRAS2, TIMP2, ORC2, RAD52, NEK3, PIGL, NRN1, MAP4, ASXL2, KLHL24, HMGA1, SUZ12, SNX6, CHMP6, KPNB1,
RPL17, SUZ12P1, DCAF7, PFDN6, UQCRC1, DUSP12, NFATC1, MFHAS1, ITM2C, CTDNEP1, NCAPD2, ADH5, DDX52, TPI1, ACOT8, POLG2, POLR2A, PLCB3, HACD1, RPS6KA2, PEX5, PLEKHO2, RBM15B, ZBTB10, ATF6,
RBM34, TBP, INPP4A, TBC1D5, RNMT, TLCD3A, CEP112, ACTG1, CLIP2, STX8, NFIL3, GNL3, SLC15A1, MTR, BAX, SEC14L5, LBR, M6PR, SLC4A7, USF2, CD7, ING4, STK25, SNRNP200, HAX1,
SMOX, SETD2, GLI2, MAP3K4, RCC1, SPTAN1, UBA52, MAPK7, UBE2Z, LRFN3, NAT9, TGFB1, WDR6, RALBP1, PABPC4, PGM1, USP36, NT5C, PTDSS1, LMO7, TMEFF1, NNT, DERA, IRS2, DDX42,
SNF8, VPS72, NUP88, ANTXR1, FCER1G, SACS, TIAM2, CCT7, NSMAF, KBTBD11, PFDN2, RPL27, SIK1, FBXO11, TAF4B, RANGRF, PFDN4, LOC157562, MARK4, WDR43, KLK3, GSDME, UBE2Q1, UBAP2L, FURIN,
COX11, FBXL14, SCLY, CEP170, RPRD1A, SATB2, PBRM1, CDC27, TUBB6, BNC2, FXR1, RPS21, CRYL1, MED1, PTHLH, ZNF324, TFDP2, PIM1, NR2F1, AUP1, PPP3CC, PROCR, VPS33A, SHMT2, PRCC,
LONP1, GNAI2, RPL36, IP6K1, STX2, PDCD2, HGS, B3GAT1, STARD3, ALAS1, FZD2, RAD51B, ASXL1, RNF2, OLA1, CNTNAP3B, RAD23B, RRAGD, PRPF8, CAMSAP1, KMT2A, NISCH, MMD, CLEC4A, PRKD3,
GTPBP2, MST1L, SEPTIN11, LPCAT3, MMS19, KDM3A, RPL12, WDR19, RPL15, EIF4A1, UTP18, STRAP, KRT8P12, CDV3, MRPL48, RPL31, PTDSS2

Gene set: MDA-MB-415
disease: adenocarcinoma (mammary gland primary) (Cell Line Ontology, CLO_0007637)
